metabolite repair
Xenopus tropicalis, Gene Ontology annotations

A cellular process that, through single- or multi-step enzymatic reactions, repairs useless or toxic endogenous compounds, formed as by-products of primary metabolism, by converting them into useful metabolites.

Identifier: GO:0110051
Parent terms: is a metabolic process
Aspect: biological process
Evidence codes: IBA biological aspect of ancestor

Genes annotated directly (1):
- naxd (NAD(P)HX dehydratase): involved in, IBA
